sphingolipid binding
Homo sapiens, Harmonizome dataset GO Molecular Function Annotations 2015

Interacting selectively and non-covalently with sphingolipids, a class of lipids containing the long-chain amine diol sphingosine or a closely related base (a sphingoid). (Gene Ontology, GO_0046625)

Link: http://amigo.geneontology.org/amigo/term/GO:0046625
Set type: molecular function

Genes (13):
LAMA1, LAMB1, LYN, LAMC1, SELL, CPTP, IL2, SELP, S1PR1, PLEKHA8, CERT1, TRAF2, CLIP3
